Factor: BUB3 (BUB3 mitotic checkpoint protein)
Species: Homo sapiens
Database: ChIP-Atlas target genes
Method: ChIP-seq peaks within 1 kb of the transcription start site, averaged over public experiments; at most 1,000 genes are listed

Genes ranked by mean peak score (1000):
NDUFS7, MTRNR2L8, MED16, POLB, CCDC124, RBBP5, CLPTM1, VARS1, SLC39A13, IBA57, GTF2IRD2B, MRPL34, ZNF511, TUBGCP2, MTRNR2L2, TIMM13, TIGD5, RGL2, EEF1D, NBN, EIF4A1, SIRT4, MICOS13, HSD11B1L, BAG6,
ZNF76, MYOF, TMEM259, SCNM1, LYSMD1, PDE4A, GOLGA3, SBNO1, DNAJB12, PEX39, POLR2J3, GSTA4, FRA10AC1, UBE3B, ATG101, TRIM38, CALR3, C19orf44, REEP6, PCSK4, ZNF487, WDR74, CCDC59, RFXANK, BORCS8,
ABHD16A, PSMD9, HPD, CCDC107, PRSS27, PIH1D2, NKAPD1, DNAJC28, NELFB, LAMP1, TMEM222, PDE12, ATXN7L2, RPL6, PTPN11, PTBP1, AKAP8, TTI2, PHRF1, DGAT1, CHMP7, PYGO2, NDST2, LOC101928120, ABCF1,
WDR43, TACC1, PGBD2, CD68, CCL3L3, CCL3L1, CCL3, TMEM242, TMED1, TCF3, SF3A2, PLEKHJ1, CTDP1, H4C3, TRUB2, MAP2K7, COQ4, C19orf53, ZNF653, C19orf25, ZNF627, SETD1A, POR, MAPKAPK5, SLC17A5,
POLR3F, MED23, DZANK1, C12orf57, SUPV3L1, POLE3, C9orf43, ZNF341, JOSD2, ZNF286A, WDR46, PFDN6, MOV10, CCAR2, MXI1, KMT2D, BTRC, TOR1AIP1, CUL7, CALCOCO1, GGA1, BAG3, HSPE1-MOB4, HSPE1, HSPD1,
FAM168A, PTDSS1, MTERF3, KXD1, COA6, SIRT1, POLR3B, DHPS, PPIL4, PIGO, ITFG2, SYCE2, RBL1, POMZP3, PCID2, OVCA2, NCOA7, CUL4A, VARS2, PMF1-BGLAP, PMF1, PAF1, TSFM, SRRM2, SRCAP,
SASH1, REXO1, MBD3, LOC730183, ILF3, EHMT1, BORCS7, DHX16, C1orf53, TSPOAP1, TRMT1, RPS6KB2, RBM8A, HMBS, CACTIN, ANKRD13D, WTAP, SOD2, S100A13, PARP10, DPP9, CHTOP, SYT7, SLC25A51, PTOV1,
OGFOD2, ZNF140, YJU2, METTL25B, PRCC, ISG20L2, IRF9, NOLC1, H4C11, SECISBP2, CDK19, CCDC28A, AMD1, MRPL38, GTF2H4, ASF1B, MOB3A, LEMD2, IZUMO4, DUS3L, INTS15, TBC1D14, CENPS-CORT, CENPS, CAMTA1,
BZW2, ANKMY2, WDR5, FBXW9, ZNF24, ZFAND3, TMEM38A, STAT6, SMIM7, RPP40, QSOX1, MRPS16, LY6K, COX19, ASPSCR1, WDR62, UBB, THAP8, RNF220, ZNF524, PNKP, PIK3R2, PDE7A, NCOA2, MRPS7,
GGA3, FIZ1, FAM86B1, DENND4B, CCNC, SNRPC, PUF60, PI4KB, MRPL54, MAPK1IP1L, CFAP410, CD164, ATXN2L, APBA3, ZNF687, RCOR3, MGST3, LSG1, GMIP, DNMT1, CD320, TSNAX, SKIC2, NELFE, NARS1,
CSNK1G2, ZNF566, VMAC, USF1, SLC35B1, RFX2, POLDIP3, PEX3, NDUFA11, HSPA9, HPS5, GTF2H1, DPP8, DNASE2, ADAT2, SMARCB1, LANCL2, DTWD2, DHRS12, ZBTB45, U2AF2, TRRAP, OTUD7B, GFUS, COX5A,
ZW10, ZNF557, USE1, UBC, TSPAN4, SFSWAP, SERTAD3, POLR2L, NRL, FNTB, DCAF11, VPS37A, MCRS1, LZTR1, ELP5, DSTYK, CTDNEP1, CNOT7, C8orf76, ZBTB4, SSU72, RAB4B, POLR2A, PES1, MRPS23,
KLF16, H4C15, H4C14, EXO1, COQ2, ZFP14, NSFL1C, NIBAN3, MOB4, MAF1, KAT6A, DDAH2, C8orf82, ZNF165, RFX1, PRKAB2, PGLS, NDRG1, ING5, CHD1L, AVPI1, UFC1, TM9SF1, NICN1, KMO,
ELMOD2, VPS37C, UCKL1, STK32C, SLC35E2A, SLBP, IWS1, CLPP, C1orf159, ATP8B3, ZNF414, WASHC2C, SLC35H1, MAZ, KNTC1, H2BC5, H1-4, DESI2, CLASP1, TRIB1, SMARCAL1, PSMG1, NUP85, DNAAF11, FAM174C,
DDX59, CCNG2, BRAP, ASH1L, ACAD10, TRIP4, RPS5, NUP62, NOCT, LUC7L, LAMTOR1, IL4I1, FFAR2, ATF5, ADAR, TMED2, SSNA1, SSBP1, SPATA17, RCCD1, POU2F1, KLHL20, GPATCH2, EIF1, CEP63,
C2orf42, ARHGAP33, ANAPC2, ANAPC13, UCHL3, TTLL3, SNAP47, PRRC2A, SLC60A2, KEAP1, JMJD4, IPO13, EFHD1, CREBL2, COMMD6, AGXT, UTP18, TSSK6, TAP1, RALGAPA2, PSMB9, PIP4K2B, PARD6A, NDUFA13, MCMBP,
MBTD1, ICE1, GDAP1, EIF1AD, CSDE1, CIRBP, BICRA, BANF1, ATXN2, ARMH3, ACD, YY1AP1, TSPAN10, RPS3, PDF, NPLOC4, INAFM2, FCHSD2, DAP3, CUL5, B3GAT3, ZNF335, UBXN6, SUGP1, SPATA33,
MAU2, KRABD2, IPO4, HNRNPF, HEXD, FOXP4, DYNC1LI2, DAZAP1, COQ3, CDON, ATF6B, TBCB, REXO4, POLR2I, NFKB2, MCL1, ICMT, ERCC5, CWC25, CASC3, ZNF268, SVBP, SNX16, RAB11B, PTGS2,
PPP1R37, ETV3, ERMAP, COQ10A, CLTC, CABLES2, AKT2, TM7SF3, TAF5, SYNRG, SPATC1L, SMARCA4, SLC25A6, PRKCSH, MRPL48, MAT2A, LMBR1, GPT2, ODAD3, ZNF564, SUPT3H, PPP5D1P, NOC4L, MVK, MAP2K2,
HLCS, EIF2D, DNAJB2, DDX51, DDX42, CDC16, CCDC47, CALM3, AKR1A1, UBE2V2, TMEM14B, TIA1, RPN2, NFYC, NFX1, MTIF3, MROH8, MED18, MCUB, MAP1LC3B2, ITPRIP, FRAT2, EID2B, ANGEL1, ALG10,
UBE2Q1, TCTN3, SNX15, GPBP1L1, ASCC1, ANAPC16, ZNF670, ZDHHC16, VPS28, UTP3, STX4, STAU2, RPRD2, QTRT1, PET117, NRAS, NCOA5, NAT10, MRPL24, MLF2, KAT14, H4C12, EXOSC1, CUL2, CDKAL1,
MTRFR, ACTR6, WDR90, TNFRSF10D, RITA1, MVB12A, FAM227B, DTWD1, DOHH, DDX54, COMMD5, TNPO2, TADA2A, WHR1, RUVBL1, NUF2, LTA4H, KLHDC4, JRK, HMGN4, EEFSEC, DXO, CYRIB, BROX, BLVRB,
ATAD2, ASH2L, ARL11, AIDA, AGPAT2, ACACA, VASP, ULK4, TRIM46, TBC1D13, RPL35A, NUDCD1, MLLT1, KRTCAP2, DRC9, FBXL19, FBXL18, ABTB1, ZZEF1, VPS72, UBE2B, SLC39A3, PRICKLE4, PAN2, NUDT9,
MTG1, MRPL53, METTL1, LATS1, INTS10, FRS3, FAM53C, ERLIN2, EEF1AKMT3, CYB5D2, CTDSPL2, CDKL3, CDC25C, BMS1, BLOC1S5, ADCK5, ZZZ3, ZER1, VTI1B, THAP1, TAF8, STARD10, RAD9A, NR1H3, MLST8,
MCOLN1, LHPP, EGLN2, DCP1A, DCAF12, CENPN, ANKRD40, ACP2, ZNF565, ZNF384, ZNF146, TOM1, TMEM39B, SUPT6H, SMG5, SDF2, PTPA, PTDSS2, PCDH9, NDUFAF1, NCLN, MAN2C1, INO80C, IMMT, IKBKB,
IFT52, GOLGA1, DDX21, CRAT, CHMP4B, AMDHD2, ZSWIM8, ZNF221, RPL21, PTCD1, POLG2, MRPS15, LRRC56, KPTN, GABPB2, FASN, DUSP6, DBP, CYP20A1, CSNK1G1, CPSF4, COMTD1, CCT5, BPTF, ATPSCKMT,
ALKBH2, ZNF251, ZBTB2, TSACC, SELENOH, SARS2, RNF115, PTGES2, POLR3C, MRPS12, HEXIM1, FEM1A, CCT3, B4GALT3, AP5S1, AMACR, ABCB8, ZNF605, ZNF333, WIZ, THBS3, TFPT, SURF6, SMIM10L1, PRPF31,
PRH1-TAS2R14, PHF11, MTX1, MRPS10, MRPL44, KMT2A, HHAT, EXOSC3, DPP7, CPSF1, BTBD9, ANGEL2, ZNF623, VDAC2, TLE4, SPHK2, SNAPC5, SCRIB, RPL18, ROM1, RABGAP1L, PTK6, NUDT17, KAT5, HYAL2,
FOXK2, FLOT1, EML3, COPS4, COA8, CD55, BAG5, ZBTB35, TSSC4, TMEM138, SPPL3, SEC24C, RBM23, PRDM4, KLHL18, KIF9, INAVA, CYB561A3, CHERP, C2CD5, AP2A2, AFG1L, ADPRS, XRN2, TIGD4,
SLC39A7, SLC12A9, SIRT2, RXRB, RNF187, POLR3A, NFKBIB, LRP6, HIRIP3, GIGYF1, DVL2, CCDC90B, CAND1, ATG16L1, ARFIP1, ANTKMT, ZNF79, UFD1, TERF2, STK25, SGF29, SEC24A, RCBTB1, PSME3, POMK,
NOL8, NACC1, MPND, METTL26, GLI4, FAM131A, COMMD1, CIAO2A, CENPP, CDC45, CCT4, XPOT, VTA1, USP49, TRNAU1AP, TMEM181, SPATA2, SNRPF, SKA3, RAD23A, RABL6, RAB11FIP2, PSMB5, PRRG2, PLEKHG2,
NOSIP, NMBR, NAA80, MRPL57, MRPL4, MLEC, HYAL3, GNB2, CLPB, CDK11B, CDK11A, BICD2, ZNF235, UPF2, TPT1, TIMM9, STON2, SNRNP35, SLC39A6, RPS19, PRR3, PAK1IP1, PABPC1, OGA, MADD,
KIAA0586, GNL1, GLYCTK, GCLC, C6orf52, ZNF570, ZNF569, ZNF549, TRAF4, TBC1D4, SPPL2A, SNRNP70, RRP15, POLR2J, PEMT, MIB1, HADHB, HADHA, EPN1, DPP3, CC2D2B, CA13, CFAP418, ARIH1, AAAS,
TPM1, TMEM248, TBL3, SRD5A1, SLC25A16, SCAMP3, RNPS1, RABEP1, PPP2R3B, PPIG, PAFAH2, MTFR1, KMT2B, INTS1, IKZF5, HNRNPH3, GOSR2, DNAJC9, DHX9, CCDC9, C19orf48P, BRAF, ADK, ACADSB, ZSCAN32,
ZNF174, WDR18, TTC8, TAPBP, SLC35A5, RHOT1, NCAPH2, LMF2, KRI1, HDAC5, CTDSP2, CHEK1, ATG3, ZMIZ1, WRNIP1, TTC21B, TPGS1, TMTC4, STK3, RSPH3, RCE1, RANGAP1, NLE1, MRPS31, MRPS28,
MRPL27, KBTBD6, INTS7, HNRNPH1, POFUT4, FANCC, EME1, EBNA1BP2, DTL, CYB5R4, CS, CNIH1, CFAP57, ANAPC7, ZNF688, TMEM250, DYNLT2, SNX17, SH3BP5L, PSMD1, PHF19, PDAP1, MYO9B, MUC1, HAUS8,
GPN3, FAM216A, ERMARD, EIF2B4, METTL13, DISP3, CSNK1D, BUD31, BCL2L1, ZNF546, TSNARE1, TRPM7, SUMO3, SP1, SHB, RABIF, PNPLA6, PHF13, NCOA6, IFT88, GINS3, GET4, DNPH1, ANKRD36, USP42,
TNFAIP3, SEC11C, SCYL3, S100A2, PSMC3, PLBD2, PHF5A, OGDH, MED20, EBAG9, DUS1L, CCDC13, BYSL, BAX, AHCYL2, ACO2, ABCB10, ZNF721, ZNF263, ZNF180, WASF1, UQCRH, TRIM23, TRAPPC13, SHLD3,
SFXN5, PRPF3, POLR1H, PIGG, PEX11B, PARPBP, PAK4, OSTM1, NUP37, NUDT5, LRRC41, LONP1, EEF1A1, CRTC2, CDC73, CDC40, CDC123, YJU2B, CATSPERD, CAAP1, ACBD6, UCP2, SRRT, SPRING1, SNRPE,
SLC25A28, SLC24A1, S100A12, RPS12, RNFT2, RABGGTA, MRPS18C, MRPL58, LYRM4, INTS14, HIF1AN, HELQ, HCFC2, GLT8D2, GBA1, GAA, FDX2, FARS2, FANCD2, FAM89A, DIMT1, ZNF77, ZNF497, UBQLN4, TOR1A
